Gene set: seedling (part 1 of 2)
Species: Homo sapiens
Database: Harmonizome dataset TISSUES Text-mining Tissue Protein Expression Evidence Scores
Description: The embryonic product of the germination of a seed. The young shoot and root axis. (BRENDA Tissue and Enzyme Source Ontology, BTO_0001228)
Set type: tissue
Association: protein-tissue associations from automated text-mining of biomedical literature
Measurement: association by text-mining

Genes (3627):
GUSB, PCK2, PCK1, KLK3, MGAM, CAT, ALB, SOD2, SPX, DECR1, HAO2, HAO1, GLUL, INS, MDH1, MDH2, DNAH8, AFP, GSR, BOLL, APOLD1, ALPP, ALPG, ALPL, GLDC,
PLAT, PRODH, AMACR, CD4, ACP3, SKAP2, PAPSS1, SP6, F2, PPP3R1, GOT1, AGPS, GOT2, ALDH18A1, ERBB2, MYB, CD68, NDUFB8, FN1, PIF1, CD34, MANBA, KRT7, LSM4, LOX,
VIM, GFAP, IDH2, SMUG1, PAOX, PGR, GSTA4, GSTA3, GSTA1, GSTA2, PCNA, ATN1, NOTCH1, FTH1, UGP2, ENO2, GGT1, MMP9, FTL, ESR1, TRIM37, TGFB1, PKM, PYGL, ACE,
TNF, GLB1, EGFR, PYGB, PYGM, ME1, ADH1A, NAA15, SST, NOC2L, IL1B, LARS1, GCG, MBP, CALCA, CALM1, FBP1, SYP, CALM3, CALM2, ATP12A, TP53, ATP4A, TARS1, ICAM1,
G6PD, TG, PPAN, MMP2, TF, GAPDH, PFKM, PPA1, F8, APOE, VEGFA, HPGDS, HBA2, KLK15, SLK, LRP5, ASNS, IRF6, RICTOR, APP, CBS, TSPO, CSN1S1, LYZ, CHGA,
HBA1, CD79A, TH, EDA, FUS, PTGDR, MNX1, HFE, ZNF135, RNASEH2A, NES, ACRV1, LRBA, PTPRM, AIF1, LAP3, ME3, AXIN2, ATP11A, IL6, AQP4, IGF1, PKLR, SP9, TERF1,
ME2, KRT5, MRS2, SDSL, HMGA1, IVD, MMP12, COL18A1, KRT19, GGT2P, ITGA2, CS, FGF2, PDPN, DET1, SRMS, AOX1, NPY, TXN, HK1, PPY, NADK, ACSL1, ETFA, DNTT,
HSPA4, MOG, NCKAP1, MATK, GGPS1, NLRX1, EMG1, UGDH, YME1L1, ACO1, TMPRSS2, CRP, ACHE, CASP3, GJB6, VCAM1, KRAS, NCAM1, KDELR1, GPC3, NGF, DBH, TAC1, TNC, PTH,
GPR152, IGSF9, STK10, CCL2, EFS, NRAS, AOC3, NDUFAB1, SCP2, PPP1R17, MAP9, BBX, TIMP1, ITM2B, BFSP2, PGK1, ENTPD4, MPO, IDH1, TTR, BCHE, CD44, DNAJC22, RBFOX3, DDB1,
GPX4, BBOX1, POMC, SPEG, CYP2B6, KRT20, ADH5, REN, DGAT2L6, GPX5, ALK, HMOX1, GPX1, IFNB1, CCM2, RBBP9, DMAC2L, HRAS, VWF, F3, ADH4, ACO2, LHPP, NSA2, PRRC2A,
GAST, G6PC1, NPS, HLA-B, MMD, GSTP1, OCLN, MACF1, ALG11, DCXR, CDKN2A, PGRMC1, ZFYVE1, CD6, KIN, CST7, GPI, ABI3, SLC26A2, CP, MMP7, MED25, PLD3, ITGAM, DCX,
PGD, PYCR1, NPDC1, SHMT2, RDH11, CTSA, EPGN, PGP, DCN, GLUD1, IL2, ZBTB25, FLT1, HSP90AA1, PSEN1, MTR, SPINK1, TPI1, RPS16, PRSS1, PPARGC1B, GPT2, CXCL10, CLDN5, PAPSS2,
SEC24B, TEF, BTNL2, CDH1, PLG, SLC25A16, KNG1, ADH1B, CXCL12, MGAT4C, HSPD1, PTGDS, BDNF, FOS, EDN1, CX3CR1, CD163, TAP1, AGXT, MMP1, LAX1, HMGCR, AR, LGMN, SLC25A1,
CDIPT, LEP, COCH, LGALS3, PPP3R2, MVB12A, CCL3, GAL, PTPRC, FLNA, VIP, KIR2DL3, CTSC, KRT8, ARPP21, AKT1, TJP1, TFRC, CTSB, SHMT1, TGM1, GDNF, AQP1, ABCB1, ODC1,
GLO1, BIN2, FOXL2, CASD1, UXS1, TP63, GLA, DPP4, PRTN3, MUC5B, XPOT, TYR, PTGS2, KLHL27, GSTM1, NPEPPS, NT5E, POR, CXCL2, SLC25A3, WNT10A, EIF3H, CXCR3, FBLL1, SDS,
F9, SERPINA4, THY1, MIB1, PRR9, PROM1, PRKN, MEOX2, EDNRA, GLRX, NLRP2, AMD1, ITGA4, GFER, ACAT1, AMT, SLC6A12, PDGFB, CYP4A22, CXCL9, SLC6A16, GPT, RAB17, PDSS1, MB,
SERPINC1, FDXR, HAMP, PSAT1, PTOV1, NBPF10, TIMP2, EEF1A1, SLC6A13, FH, PHLPP1, CD82, MTERF1, FNTA, SS18L1, RPS2, BRD1, SELP, NOS3, KIR2DL1, PER1, BLVRA, DHPS, CXCL1, LTF,
COASY, CHRM2, MPIG6B, SDF2, S100A9, SFTPD, ZMYM6, COMT, GBA1, FGF1, AGO1, SFTPB, TP53INP1, BAX, FDFT1, B2M, SLC2A1, PRF1, POLI, SLC6A9, NTS, CILK1, INF2, IL1A, ASIC5,
HGS, DLL4, SCGB1A1, SUCLG2, SERPINB6, LPCAT3, TUBA1A, LSR, NKX2-1, HPR, NID1, GLRA2, MTSS1, FASLG, SLC6A5, DMBX1, LGALS1, PLVAP, SLC5A4, CYP20A1, BLOC1S6, OTC, B3GAT1, CTSD, TLR4,
DSC1, EML4, PRR7, CCR2, NEDD8, IL10, ATP5PO, SPP1, MPI, GNRH1, HMGA2, FDPS, NFS1, PPP1R12A, JUN, OLIG2, CCN2, SPTBN1, FLNC, CST3, LBR, FGF7, HAS1, TUBB, FES,
TUBA1C, ACACB, MKI67, KCNK6, CRYZ, DICER1, KMT2A, ACTG1, NDC1, CLPB, CD86, MTHFD1L, CALR, KRIT1, LGALS4, RAB28, SRM, SELE, MMP14, CAPN1, PSORS1C2, IFNA1, SLC6A18, EFNA5, SRY,
RNASE3, CUTC, SSR2, SNRK, ASL, ACTB, NF1, RUNX1T1, CTU2, CLPP, EIF5A, ARAF, PAH, ALLC, FBL, SLC12A3, COPS2, INA, CLEC17A, PPIG, ISYNA1, TMSB15A, CAND2, OPA3, RB1,
SFTPC, PIGY, PSMB4, ZNF318, CELA3B, ENTPD8, HBE1, LDLR, ENTPD5, CALB2, ACSS2, PRDX5, GJA1, SERPINB1, SLC15A4, MAP4, GZMB, SLC40A1, TRPC4AP, PLAU, FSCN1, CARD17P, DDA1, CIRBP, MAPT,
HARS2, CWC15, NFYB, HOPX, SLC6A17, PRNP, CHRM3, S100B, SSR1, HAGH, CPQ, SLC49A4, PIK3C2A, GLUD2, CCL4, PEG10, CRY1, KDR, VCAN, UROD, OPRPN, NBPF8, NRP1, GRP, PTH1R,
EEF1A1P6, LAMB2, OR10K1, PLA2G1B, SPARC, CELA1, NME2, MAP2, GML, CYP1A1, ANGPT1, GBF1, ACAN, GAP43, GSS, ACAT2, VEGFC, RNASE1, LSS, MMP3, SOS2, GCK, PNPT1, ZHX2, SRC,
SMAD4, BCKDHA, SECISBP2, WDR53, EPHB4, MGP, CCR5, CCK, CSF2, NLRC4, MLX, IGFBP3, MLST8, GALE, MIOX, DGAT1, ENO1, EFNB2, GNL1, PPCS, MPG, ESAM, GOLPH3, EXPH5, TAT,
GCM2, PNMA2, CTRC, PPOX, DSG1, SLC6A20, GPANK1, SLC25A17, UBA52, ARG2, HIF1A, OR4F29, PHGDH, TKT, IL2RA, ENTPD3, MRM1, NPTXR, PTGS1, FA2H, CX3CL1, ALAD, CLU, OGA, IVL,
HPD, HTN3, MBTPS1, CDH5, KRT14, MUC1, PRL, XPR1, CCND1, STAB2, RAB1A, SAMHD1, TCERG1, GANC, ENGASE, H4C3, H4C2, H4C1, H4C6, H4C5, H4C4, H4C12, H4C11, H4C9, H4C8,
H4C15, MRC1, H4C14, PGAM2, TFAP2A, H4C13, H4C16, MN1, PI3, UCHL3, FBLN2, ORM2, IREB2, PPARG, WT1, TXLNG, TRH, PEX7, MON1A, THBD, ABRA, ZKSCAN7, ENTPD1, ACAA1, RHOA,
TREH, TAF8, SPAG1, PFN2, HEXA, TLR2, SIX2, OAT, WDR20, HRC, BCR, IGF2, GLYCTK, ADGRV1, HSPB8, INVS, SOX9, HACL2, ZNF346, MAFF, WDFY2, FOXP3, DSG3, TNFSF13B, H2AC20,
PIN1, H2AC18, H2AC19, SDCBP, CYP4A11, RBM27, LYVE1, NMU, PGAM1, ANKRD11, BTF3, H3-7, CA2, CPN1, EWSR1, KRT18, TADA3, H3-3B, H3-3A, MLANA, TECR, HP, BPGM, GCFC2, SAG,
EPCAM, GH1, SLC5A7, ERG, TBP, OGDH, FECH, SPCS1, PNP, TUB, MAN1B1, RTN4, SLN, CA6, SERPINA1, TOP1, MLYCD, EIF3M, GSX1, MBD1, MED20, PRAMEF12, ESR2, ABCA3, ABCC3,
FOLH1, OXSM, CST4, GREM2, MYLK, PRDX6, UMPS, HCCS, MRPS7, MME, DMRTA1, MVK, MPV17, HLA-C, GSTM2, SETD2, TMEM204, OPRK1, MKS1, ZDHHC22, IL1R1, SLC6A14, DUSP11, TXNL4B, DDC,
MET, SORD, CLDN1, LATS1, GALP, XDH, ELN, PRKAR1A, ATP8A1, FAAH, ARG1, PDCD10, NDUFS7, PROS1, ARPC2, HHAT, CAV1, CA4, BRCA1, TRIAP1, PFN1, HAND2, SCHIP1, ASMT, CLDN7,
ELANE, PER2, ABCB4, CYP4F22, RPL3, OLR1, NUP133, OR10T2, MYD88, ATAD2, WRNIP1, RPS3, ADA, AFF2, TERF2, CD5, SMOX, PGF, SEBOX, CAMP, NPR1, ADK, DHFR, EXOC6B, HMGB2,
PROX1, CYP2E1, SLC10A3, HMX1, ARHGDIA, ACKR1, CDSN, NGLY1, FGFR2, SRPX2, SCN10A, PER3, LCMT2, CADM1, SEC13, LY75, CD38, CXCR2, CHAT, MAP4K5, CAD, STPG1, CNTF, SELL, CYB5A,
SLC45A2, PCSK7, SRI, EXOC7, SERPINE1, DNM2, PTEN, SNRPA1, APOB, RGMB, MUSTN1, PRKCSH, LCK, WDR55, IARS1, CXCL8, FBXL20, RIPK4, TSKU, MMP13, NPPA, GANAB, GNB1, MINK1, UGT1A1,
PLAGL2, SIX1, NFYA, CSN2, MCM8, PRAMEF20, NAA10, RPS19, WIPF2, DAND5, CTNNB1, STAMBP, PDGFRA, CHPT1, LMBRD1, GNAS, TAF9, CCNK, PROP1, PNLIP, BMP2, PRR14, HBB, LXN, UBE2C,
CD40, TBL3, PRLR, HMGB1, EPHA4, IL4, NR3C1, USF2, TDO2, TACC3, TUBB1, EXTL3, CASK, YJU2B, BCAN, PIGG, CR2, CD99, NCAN, ESCO2, SETD1A, TNFRSF1A, NOTUM, LETM2, ETV1,
LALBA, TYMS, GAGE12F, AGL, MKKS, SCN2A, MAT1A, FAM107A, KRT10, PRB3, FASN, KIT, XPNPEP1, NGFR, MDN1, LIM2, IDE, CASP8, LUM, PRB1, UGT1A9, HEXD, NLRC3, TPO, HJV,
CHDH, VCL, BACE1, STING1, CFAP74, HSPA8, ERH, KLHL2, CCL21, NFXL1, CSNK2B, PYY, FLG, CRYGD, NOS2, GAR1, PRSS3, TFR2, F7, CINP, GPR162, SMAD2, DCD, PDPR, UGT1A7,
CA10, HBD, CA8, NOTCH3, WFDC13, SLC6A15, SLCO1B3, PC, MYBPC1, NOTCH4, UGT1A10, UGT1A8, UGT1A5, F5, FOXM1, CD19, HLA-DRA, TFF3, CD69, CCL5, UGT1A4, BGN, ABAT, CSTA, PGM1,
RPS7, PLAUR, SEPTIN2, CCR7, PPP1R14A, RNF6, VPS72, AGER, CPOX, SARNP, RPIA, MRPL11, NME3, NDUFS4, RHOV, NME4, ABCG2, HLA-E, CA9, ASPG, MMP8, LIG3, SERPINF2, LINS1, TCHH,
IFNA2, SLC6A7, ANO1, GP5, SLC25A20, CYCS, HDAC9, C5AR1, MTOR, VARS1, PDYN, GOT1L1, HMBS, COPS8, PAX6, BRCA2, RPL27, POU2F3, SMPD1, ATP6V0A2, TMEM11, MT2A, IL1RN, AURKAIP1, PCLAF,
PSORS1C1, CTSL, DMD, TOM1, COL4A1, MID2, PFN4, GALK1, FLVCR2, ACAA2, OR3A2, GYPA, AHR, SLC6A1, CD59, IDNK, NME1-NME2, UNK, CDK5R1, PPP4R3B, KRT34, RHO, ACACA, CEPT1, POC1A,
MS4A2, CA3, ANGPT2, OLAH, UPRT, COG8, UBE2S, ENPP2, PPT1, CA1, DAXX, TMEM190, CANX, SLC6A6, HLA-DMA, SLAMF9, LPL, DSE, AASS, AVP, RPS3A, ITGAL, SPTA1, EZH2, BSG,
TPT1, PARP1, SLC6A11, SELENOM, MAB21L1, JMJD6, PRDM11, TSC2, CXCL5, NFX1, AMELY, IDH3G, TGFB2, TMEM154, HIF3A, TMEM216, LIPT1, ENPEP, AP1M2, FAU, IGHV3-30, SFTPA1, DNA2, NAAA, CHAF1A,
POLK, SMAD7, BCS1L, POLR3B, ARHGEF16, OR10J5, ID1, MAPK14, PVR, PYM1, CFTR, TMBIM6, JAG1, AP2B1, AKR7A2, IFITM2, TCIRG1, CHRFAM7A, CHL1, LRP4, CLCN1, CSH2, INPP1, BGLAP, PAX7,
TPST1, ZFYVE19, NSL1, AP2M1, UBE2D4, IDH3A, UBE2H, RAP2B, TRAPPC9, RAB1B, SQLE, ELOVL5, SLC16A8, ASGR2, CDX2, MLN, SERPINB3, SAR1A, C3, ACP7, SCARB1, STK16, PAX2, ARF3, SERPINA2,
CLDN3, PHF12, CA5B, NAE1, RORA, HBG2, AANAT, RNASE10, PTPRZ1, HTRA1, HAPLN2, MCOLN1, DLL1, SLC6A8, BCL2, TIGD1, FMN1, BDH1, COL1A2, TFDP3, FABP3, ENPP1, SH3BP5, FGD1, HNMT,
CYP1A2, ASGR1, UBAC1, NEGR1, DYNC1I2, MORF4, ADM, IDH3B, DUOX2, SPTLC2, STC1, TRIM25, CALD1, DUOX1, PAICS, EEF2, FIS1, RPL32, NTF3, DDX21, ATP13A3, SPSB1, RPS14, MSRA, ANXA3,
PANX1, IFNG, CYP7A1, SCCPDH, SOS1, PF4, IL17A, CD55, KRT75, PIP, ASRGL1, COLQ, GLS, UBE2E1, CD40LG, BDKRB2, MAEA, UBE2T, SIAE, BIRC5, CASP9, TUBA3D, RAG2, BCL2L1, GLS2,
GIPC1, ERAS, TRIM29, SEMA5A, NOG, CSH1, PTHLH, GAD2, PPBP, FABP9, MBNL1, IDS, C6orf15, RPP14, LIPC, TMEM51, SUN1, LIPK, FLAD1, LST1, EARS2, CACNA1B, NACAD, DES, SLC7A4,
HLX, ODAD2, LIF, CYP2D7, RNMT, CD80, BANF1, NETO2, MARK4, ADCYAP1, PLD5, CCT5, CCL20, MT-ATP8, STC2, CHRM5, GSDMA, KRT6A, DPYD, RACK1, FER, C11orf58, CXCL11, RHD, TGFBR2,
LCAT, RELA, SLC16A7, UST, PYCR2, PPP4R3A, IFI44L, SEMA3A, AMELX, ADGRL4, PFDN2, AQP9, CYP2D6, CHMP2A, S100A8, USP18, FSCN3, RNASET2, TUBA3C, GK5, NKIRAS1, GADD45G, BAK1, PDZD4, TLR3,
GALM, PYCR3, RETNLB, ALDH6A1, GAA, NUP160, GJB1, UBE2E3, HPSE2, MMP15, MMP11, CACNB4, CDC42, FRMD6, CXCL16, CCL19, AMN1, PHB2, ECD, SLCO1B1, CRY2, DERA, PAF1, ABCC1, FBLIM1,
IMPACT, HEXB, PDGFRB, MIR21, TNFRSF12A, CAPNS1, FSCN2, RPL22, SLC6A19, GIN1, FCN3, CNGB1, ARF4, PANX3, EIF3E, ZNF830, TNPO2, DUSP12, C1orf174, PMVK, SLC71A2, SLC30A1, EMX1, SCRT1, BZW1,
DUSP8, TRMT1, DKKL1, NHS, FAR1, ESYT1, ASB2, SPOCK1, GLE1, EQTN, DSG2, SARM1, POLR2A, HVCN1, AKIP1, HTATIP2, MYLIP, CLEC2A, ROS1, DSC3, JUP, WFDC5, SUB1, MYOG, WFDC12,
ATP6V0A1, PLS1, RBMS2, NIPAL4, MYOD1, PLAC8, TBCD, SLC30A5, DAG1, UBE2G2, GAPDHS, MAPK6, UBE2L3, GSX2, PKP2, GAGE12I, IDI1, UBE2I, EXT1, SPHK1, GMPR, ILF3, DSP, WAPL, HSPE1,
EIF4A2, HAND1, LEFTY1, KRT1, ABCC11, DBI, PPME1, TCF19, UBE2A, APLF, CCHCR1, CDH2, IRX2-DT, PTBP1, FBP2, AKNA, PITPNM1, FLG2, POLR3GL, EN1, NR1D1, RAPGEF5, ACSM3, EDIL3, LEFTY2,
MAP2K4, ZNF335, HGF, CGA, C1D, HIP1, CPM, PIGP, ROM1, CMA1, POLE, NASP, USP9X, POLN, MIB2, HRNR, CDH4, DCTN2, RHOC, SAE1, CD36, TNP2, ALOX12B, BIN3, CYP26A1,
ACOT13, SDHAF3, CLMP, MAP3K5, TPK1, THUMPD1, NR1H3, SYPL1, CTRL, NSUN2, LYST, PRPF40B, TTN, PLN, ENDOU, XPC, SERPINB8, H3C6, ZNF174, PKP1, DNAJB6, NPPB, HIVEP2, H3C3, H3C10,
ELP4, GNA12, ADGRE1, REXO1L1P, SCARB2, H3C1, RPL21, ELP1, MYEF2, HK2, ATG10, MARCHF7, RGS2, PRKCZ, HES2, ABO, GATA4, RPL9, SP3, SKAP1, CBY1, SLC35B4, XYLB, HLA-DRB5, MYH6,
ANXA6, RPL29, PLEKHB1, PELO, TIMM17A, RYR2, BBS2, DSC2, TNNT2, PLCH2, ELF2, ARF5, LOXL3, RPE, NSMCE2, UGT8, CYFIP1, SIGLEC10, HLA-A, CHST8, OPN1LW, OPN1MW2, RPL13, TAGAP, FHL1,
OPN1MW, RYR1, ZNF675, FADS3, CSTL1, TNNI3, SIX3, HDAC5, SLC27A1, LOXL4, ASPRV1, SDHAF2, IK, CHORDC1, ECM2, ZBTB17, MEF2C, EEA1, SCD, TXK, LMNA, ANGPTL7, GRIK2, ABCC8, INTU,
ATP2A2, RAPSN, TCTA, DCK, LORICRIN, SLC8A1, TUBE1, GCDH, COL3A1, CD2, SLC2A5, PCBP4, RAB23, ACOT7, PTPA, COPB1, TRIM46, ATP5MC2, BAZ2A, EIF5A2, CAMK2B, ATP5MC1, CAV3, STAT3, TST,
PNMA1, TPCN2, NALF2, SIX6, CASQ2, UBE2N, SHROOM2, ARHGAP6, UGGT1, TYRO3, CFAP410, MEF2A, AURKB, SHH, AKT3, MYCN, FZR1, TMEM131, ATP5MC3, FKBP1A, YWHAB, DIAPH3, SEC23A, PHF1, XIRP2,
MYL2, GFPT2, CTF1, CASQ1, F12, EPO, KCNA5, TOMM20, CAMKK2, SLC16A5, KLK1, WWOX, KIF22, SCN5A, AMY1C, IFNL3, AMY1B, AMY1A, TGM2, SNRPD1, KCNJ2, SNORA29, MIPEP, GLG1, FOXH1,
FOXO1, TPM1, SIX5, UAP1, MUSK, FAIM2, ADRB1, KCNQ1, SHC4, PRM1, KRT2, ADCY2, EGLN2, EMD, HCN4, BDH2, ELP2, FBXO32, TAS1R2, BMP4, KRT37, PTX4, CCT2, KCNJ11, MYF5,
ELK3, SRF, KAT6A, CD9, PTP4A3, SIK1, MAP2K3, CR1, GJA5, TBX5, SLC16A6, ATAD3C, NAIP, SLC35A2, LDB3, GJC1, SLC35E2B, ALDH1L1, PRKACB, SIX4, SPRR1A, PPP6R1, RAC3, RAC1, CIAPIN1,
NKX2-5, SMR3B, TRPC3, TFAM, SDF4, LINC00207, MAPRE1, MEF2D, TNFRSF11A, ANKRD22, CELA2A, CLDN22, MAN2A1, FDX1, RFK, ST7, DVL1, NAGK, GCOM1, SND1, ADRB2, TMSB4X, NUDC, PTGES, SLC10A2,
AKR1D1, TUBGCP4, IL13, MYCL, CCL24, CPA2, KCNE1, JPH2, LIN9, LRRC38, MSMB, NYNRIN, GJB2, IGLV3-9, ACTC1, HPGD, SYNRG, NFAT5, ATP7A, MYF6, TGFB3, CHMP4C, BCO1, CYP2A6, CER1,
PADI4, CREB3L2, IRS1, PIGB, HCN2, MYBPC3, LCN2, KCNA4, OGT, MAB21L2, COX5B, IGLL5, SUGP1, CFI, AGK, PCP4, SCAMP2, HSD3B1, KCNMA1, CA12, STAP2, NDUFA1, CCL11, DNAJC15, TMPO,
AIPL1, NUDT3, ARHGEF1, INSR, KCNH2, CD24, FBXO7, RABAC1, HDAC4, PCCA, MNT, KCNJ5, CASR, TRDN, SYNCRIP, MYOCD, AJAP1, FEN1, KCNJ12, CRYAB, CSRP3, CDK9, ATIC, DNAJC6, LRPAP1
